multimeric ribonuclease P complex
Rattus norvegicus, Gene Ontology annotations

A ribonuclease P complex that generally contains a single RNA molecule and several protein molecules. Examples of this complex are found in Archaeal species.

Identifier: GO:0030681
Synonyms: multimeric RNase P complex
Parent terms: is a ribonuclease P complex
Child terms with annotated genes: nucleolar ribonuclease P complex (10)
Aspect: cellular component
Evidence codes: IBA biological aspect of ancestor; IEA electronic annotation; ISO sequence orthology; ISS sequence or structural similarity

Genes annotated directly (10):
- Rpp14 (ribonuclease P/MRP subunit p14): part of, ISO
- Pop1 (POP1 ribonuclease P/MRP subunit): part of, IEA; ISO
- Pop5 (POP5 ribonuclease P/MRP subunit): part of, IBA; IEA; ISO
- Rpp40 (ribonuclease P/MRP subunit p40): part of, ISS; IBA; ISO
- Rpp30 (ribonuclease P/MRP subunit p30): part of, IEA; ISO
- Rpp38 (ribonuclease P/MRP subunit p38): part of, IBA; IEA; ISO
- Pop7 (POP7 ribonuclease P/MRP subunit): part of, IEA; ISO
- Rpp25 (ribonuclease P/MRP subunit p25): part of, ISS; IEA; ISO
- Pop4 (POP4 ribonuclease P/MRP subunit): part of, ISS; ISO
- Rpp21 (ribonuclease P subunit p21): part of, ISO
